PMC3174204__F6
Homo sapiens, Harmonizome dataset PFOCR Pathway Figure Associations 2024

Conserved Regulation of p53 Network Dosage by MicroRNA-125b Occurs through Evolving miRNA-Target Gene Pairs (Pathway Figure Optical Character Recognition, )

Study: PMC3174204
Link: https://pfocr.wikipathways.org/figures/PMC3174204__F6.html
Set type: pathway
Association: protein-pathway associations extracted from figures in published literature
Measurement: association by literature curation

Genes (7):
ATM ATR BAD PRKRA PTEN TP63 TTR
